Gene set: nicardipine BOSS
Species: Homo sapiens
Database: Enrichr library DSigDB
Set type: genes related to a drug: targets, kinase assay hits, perturbation signatures and literature links
Resource: http://tanlab.ucdenver.edu/DSigDB/DSigDBv1.0/

Genes (20):
- MTOR (mechanistic target of rapamycin kinase)
- NR3C1 (nuclear receptor subfamily 3 group C member 1)
- CYGB (cytoglobin)
- PRKN (parkin RBR E3 ubiquitin protein ligase)
- ESR1 (estrogen receptor 1)
- SLC25A20 (solute carrier family 25 member 20)
- CBX1 (chromobox 1)
- ACSM3 (acyl-CoA synthetase medium chain family member 3)
- EHMT2 (euchromatic histone lysine methyltransferase 2)
- ATXN2 (ataxin 2)
- ATAD5 (ATPase family AAA domain containing 5)
- CYP19A1 (cytochrome P450 family 19 subfamily A member 1)
- TDP1 (tyrosyl-DNA phosphodiesterase 1)
- STK33 (serine/threonine kinase 33)
- CACNA1S (calcium voltage-gated channel subunit alpha1 S)
- INS (insulin)
- AR (androgen receptor)
- NR1H4 (nuclear receptor subfamily 1 group H member 4)
- DRD1 (dopamine receptor D1)
- HSPB1 (heat shock protein family B (small) member 1)
